Organism: Homo sapiens
Source: Probes & Drugs

Targets (5):
- TSHR (thyroid stimulating hormone receptor): biochemical pActivity 7.1
- ALDH1A1 (aldehyde dehydrogenase 1 family member A1): biochemical pActivity 4.4
- AMPC: biochemical pActivity 6.15
- MAPT (microtubule associated protein tau): biochemical pActivity 4.6
- TGR: biochemical pActivity 4.05

Compound: PD229719
